Therapeutic Target Database, successful target

Drugs by highest clinical status
Approved: Polatuzumab vedotin
Phase 2: RG7596 (modulator); DCDS-4501A; Polivy
Phase 1: MGD010 (modulator)
Investigative: CD79-targeted immunotoxins

Function: Enhances phosphorylation of CD79A, possibly by recruiting kinases which phosphorylate CD79A or by recruiting proteins which bind to CD79A and protect it from dephosphorylation. Required in cooperation with CD79A for initiation of the signal transduction cascade activated by the B-cell antigen receptor complex (BCR) which leads to internalization of the complex, trafficking to late endosomes and antigen presentation.
Class: Immunoglobulin
Synonyms: Immunoglobulinassociated B29 protein; Immunoglobulin-associated B29 protein; Igbeta; Ig-beta; IGB; CD79b; Bcellspecific glycoprotein B29; Bcell antigen receptor complexassociated protein beta chain; B29; B-cell antigen receptor complex-associated protein beta chain
Gene: CD79B
Target: B-cell-specific glycoprotein B29 (CD79B)
